# Salivary Gland-neutrophil

Organism: Homo sapiens
Source: Enrichr library Tabula Sapiens
Set type: marker genes of a cell type
Resource: https://tabula-sapiens-portal.ds.czbiohub.org/

Genes (100):
- FTL (ferritin light chain)
- CA6 (carbonic anhydrase 6)
- NAMPT (nicotinamide phosphoribosyltransferase)
- PRB3 (proline rich protein BstNI subfamily 3)
- MT-ND4 (mitochondrially encoded NADH dehydrogenase 4)
- HTN3 (histatin 3)
- BPIFA2 (BPI fold containing family A member 2)
- RPS4X (ribosomal protein S4 X-linked)
- MT-ATP6 (mitochondrially encoded ATP synthase 6)
- MT-ND1 (mitochondrially encoded NADH dehydrogenase 1)
- SRGN (serglycin)
- TPT1 (tumor protein, translationally-controlled 1)
- MT-CO2 (mitochondrially encoded cytochrome c oxidase II)
- PRH1 (proline rich protein HaeIII subfamily 1)
- RPL41 (ribosomal protein L41)
- RPS15A (ribosomal protein S15a)
- MT-ND3 (mitochondrially encoded NADH dehydrogenase 3)
- RPL13A (ribosomal protein L13a)
- MT-ND5 (mitochondrially encoded NADH dehydrogenase 5)
- RPL35A (ribosomal protein L35a)
- RPS2 (ribosomal protein S2)
- EEF1D (eukaryotic translation elongation factor 1 delta)
- RPLP2 (ribosomal protein lateral stalk subunit P2)
- RPS13 (ribosomal protein S13)
- RPS14 (ribosomal protein S14)
- RPS18 (ribosomal protein S18)
- RPSA (ribosomal protein SA)
- PRB4 (proline rich protein BstNI subfamily 4)
- MT-ND2 (mitochondrially encoded NADH dehydrogenase 2)
- RPS21 (ribosomal protein S21)
- RPS27A (ribosomal protein S27a)
- RPL29 (ribosomal protein L29)
- RPL36 (ribosomal protein L36)
- RPS3 (ribosomal protein S3)
- RPL14 (ribosomal protein L14)
- TMSB4X (thymosin beta 4 X-linked)
- RPL39 (ribosomal protein L39)
- HTN1 (histatin 1)
- S100A8 (S100 calcium binding protein A8)
- RPS15 (ribosomal protein S15)
- RPS24 (ribosomal protein S24)
- UBA52 (ubiquitin A-52 residue ribosomal protein fusion product 1)
- RPS29 (ribosomal protein S29)
- STATH (statherin)
- RPS11 (ribosomal protein S11)
- S100A11 (S100 calcium binding protein A11)
- RPL3 (ribosomal protein L3)
- RPL23A (ribosomal protein L23a)
- PRR27 (proline rich 27)
- IFITM2 (interferon induced transmembrane protein 2)
- FTH1 (ferritin heavy chain 1)
- MGP (matrix Gla protein)
- RPL12 (ribosomal protein L12)
- RPS23 (ribosomal protein S23)
- SMR3B (submaxillary gland androgen regulated protein 3B)
- MT-CYB (mitochondrially encoded cytochrome b)
- RPL37 (ribosomal protein L37)
- RPS27 (ribosomal protein S27)
- RPS5 (ribosomal protein S5)
- RPL21 (ribosomal protein L21)
- RPL32 (ribosomal protein L32)
- MT-CO1 (mitochondrially encoded cytochrome c oxidase I)
- NFKBIA (NFKB inhibitor alpha)
- RPS8 (ribosomal protein S8)
- RPL11 (ribosomal protein L11)
- RPL28 (ribosomal protein L28)
- H3-3B (H3.3 histone B)
- RPS16 (ribosomal protein S16)
- RPL18 (ribosomal protein L18)
- RPS9 (ribosomal protein S9)
- S100A9 (S100 calcium binding protein A9)
- RPL9 (ribosomal protein L9)
- EEF1A1 (eukaryotic translation elongation factor 1 alpha 1)
- MT-CO3 (mitochondrially encoded cytochrome c oxidase III)
- B2M (beta-2-microglobulin)
- ZG16B (zymogen granule protein 16B)
- RPL19 (ribosomal protein L19)
- AZGP1 (alpha-2-glycoprotein 1, zinc-binding)
- RPL15 (ribosomal protein L15)
- RPS19 (ribosomal protein S19)
- PIGR (polymeric immunoglobulin receptor)
- IER2 (immediate early response 2)
- RPL6 (ribosomal protein L6)
- RPL34 (ribosomal protein L34)
- RPL18A (ribosomal protein L18a)
- RPL8 (ribosomal protein L8)
- RPS20 (ribosomal protein S20)
- RPS6 (ribosomal protein S6)
- RPL5 (ribosomal protein L5)
- RPS3A (ribosomal protein S3A)
- S100A6 (S100 calcium binding protein A6)
- RPL37A (ribosomal protein L37a)
- RPS28 (ribosomal protein S28)
- FOS (Fos proto-oncogene, AP-1 transcription factor subunit)
- RPL30 (ribosomal protein L30)
- RPLP1 (ribosomal protein lateral stalk subunit P1)
- SCGB3A1 (secretoglobin family 3A member 1)
- TXNIP (thioredoxin interacting protein)
- RPL7A (ribosomal protein L7a)
- SLPI (secretory leukocyte peptidase inhibitor)
